oligosaccharide catabolic process
Danio rerio, Gene Ontology annotations

The chemical reactions and pathways resulting in the breakdown of oligosaccharides, molecules with between two and (about) 20 monosaccharide residues connected by glycosidic linkages.

Identifier: GO:0009313
Synonyms: oligosaccharide breakdown; oligosaccharide catabolism; oligosaccharide degradation
Parent terms: is a oligosaccharide metabolic process; is a carbohydrate catabolic process
Child terms with annotated genes: disaccharide catabolic process (2)
Aspect: biological process
Evidence codes: IBA biological aspect of ancestor

Genes annotated directly (2):
- man2c1 (mannosidase, alpha, class 2C, member 1): involved in, IBA
- neu3.5 (sialidase 3 (membrane sialidase), tandem duplicate 5): involved in, IBA

Further genes annotated to more specific terms (2):
- lct (lactase)
- treh (trehalase (brush-border membrane glycoprotein))
